Familial thrombocytosis
Homo sapiens, Orphanet rare diseases and associated genes

Familial thrombocytosis is a type of thrombocytosis, a sustained elevation of platelet numbers, which affects the platelet/megakaryocyte lineage and may create a tendency for thrombosis and hemorrhage but does not cause myeloproliferation.

Identifier: ORPHA:71493
Parent terms: is a Rare thrombotic disorder due to a constitutional platelet anomaly

Associated genes (3):
- THPO (thrombopoietin): disease-causing germline mutation(s) (gain of function)
- JAK2 (Janus kinase 2): disease-causing germline mutation(s) (gain of function), PMID:22397670
- MPL (MPL proto-oncogene, thrombopoietin receptor): disease-causing germline mutation(s)
